Tachyarrhythmia
Homo sapiens, Harmonizome dataset DisGeNET Gene-Phenotype Associations

Link: https://www.disgenet.org/browser/0/1/0/C0080203
Set type: phenotype
Association: gene-phenotype associations curated from genetic association studies
Measurement: genetic association by data aggregation from genome-wide association and other genetic association studies

Genes (18):
GNAS, TNF, TRH, DRD2, GNRH1, RYR2, GCG, GAL, BCHE, VIP, VAV3, AHR, HTR4, SCT, LHB, INS, KNG1, LEP
